Organism: Homo sapiens
Source: Probes & Drugs

Targets (49):
- TGR: biochemical pActivity 4.75
- SLCO1B1 (solute carrier organic anion transporter family member 1B1): cellular pActivity 6.35
- CLCN2 (chloride voltage-gated channel 2): activator
- CASP1 (caspase 1): biochemical pActivity 4.5
- GROL: biochemical pActivity 4.94
- CYP3A4 (cytochrome P450 family 3 subfamily A member 4): biochemical pActivity 4.75
- PPARG (peroxisome proliferator activated receptor gamma): biochemical pActivity 5.8
- KCNK18 (potassium two pore domain channel subfamily K member 18): inhibitor
- KCND2 (potassium voltage-gated channel subfamily D member 2): blocker; biochemical pActivity 5.7
- PPARD (peroxisome proliferator activated receptor delta): biochemical pActivity 5.51
- BLM (BLM RecQ like helicase): biochemical pActivity 4.6
- ALOX15 (arachidonate 15-lipoxygenase): biochemical pActivity 6.8
- KCNJ5 (potassium inwardly rectifying channel subfamily J member 5): agonist
- TRPC6 (transient receptor potential cation channel subfamily C member 6): activator
- KCNJ4 (potassium inwardly rectifying channel subfamily J member 4): agonist; biochemical pActivity 6.35
- SLCO1B3 (solute carrier organic anion transporter family member 1B3): cellular pActivity 6.03
- ALDH1A1 (aldehyde dehydrogenase 1 family member A1): biochemical pActivity 5.32
- USP2 (ubiquitin specific peptidase 2): biochemical pActivity 5.5
- HSPE1 (heat shock protein family E (Hsp10) member 1): biochemical pActivity 5.35
- RECQL (RecQ like helicase): biochemical pActivity 5.0
- FABP4 (fatty acid binding protein 4): biochemical pActivity 5.56
- HSPD1 (heat shock protein family D (Hsp60) member 1): biochemical pActivity 5.35
- HPGD (15-hydroxyprostaglandin dehydrogenase): biochemical pActivity 4.75
- KCNK10 (potassium two pore domain channel subfamily K member 10): activator
- TDP1 (tyrosyl-DNA phosphodiesterase 1): biochemical pActivity 4.75
- KDM4E (lysine demethylase 4E): biochemical pActivity 4.57
- KMT2A (lysine methyltransferase 2A): biochemical pActivity 4.62
- PPARA (peroxisome proliferator activated receptor alpha): biochemical pActivity 5.92
- TRPM2 (transient receptor potential cation channel subfamily M member 2): potentiator
- PTGS2 (prostaglandin-endoperoxide synthase 2): biochemical pActivity 5.09
- KCNK2 (potassium two pore domain channel subfamily K member 2): activator; biochemical pActivity 5.0
- CACNA1C (calcium voltage-gated channel subunit alpha1 C): cellular pActivity 5.16
- KCNK4 (potassium two pore domain channel subfamily K member 4): activator
- TRPV4 (transient receptor potential cation channel subfamily V member 4): activator; biochemical pActivity 5.0
- LMNA (lamin A/C): biochemical pActivity 4.8
- HSD17B10 (hydroxysteroid 17-beta dehydrogenase 10): biochemical pActivity 5.55
- CYP19A1 (cytochrome P450 family 19 subfamily A member 1): biochemical pActivity 4.55
- PRKCZ (protein kinase C zeta): activator
- PPP5C (protein phosphatase 5 catalytic subunit): biochemical pActivity 4.11
- MAPT (microtubule associated protein tau): biochemical pActivity 4.85
- KCNK3 (potassium two pore domain channel subfamily K member 3): blocker
- FFP: biochemical pActivity 4.43
- MEN1 (menin 1): biochemical pActivity 4.62
- PTGS1 (prostaglandin-endoperoxide synthase 1): inhibitor
- L3MBTL1 (L3MBTL histone methyl-lysine binding protein 1): biochemical pActivity 4.4
- GROS: biochemical pActivity 4.94
- FABP5 (fatty acid binding protein 5): biochemical pActivity 5.3
- NR4A2 (nuclear receptor subfamily 4 group A member 2): biochemical pActivity 4.3
- RORC (RAR related orphan receptor C): biochemical pActivity 4.47

Compound: ARACHIDONIC ACID
